dopamine receptor signaling pathway (GO:0007212)
Caenorhabditis elegans, WormEnrichr library GO Biological Process GeneRIF Predicted zscore

Set type: genes predicted for the term from their co-expression with genes already linked to it

Genes (200):
cest-19 srsy-2 dmsr-8 nlp-18 T07F12.4 pll-1 dmsr-1 ptl-1 xbx-5 mgl-3 lge-1 dyn-1 sol-1 unc-2 aexr-3 cha-1 unc-58 kcnl-1 mec-1 pdf-1 unc-13 F54C9.7 abts-3 aex-6 nssp-70
tom-1 ZK265.7 npr-2 aat-5 F10E7.9 F28E10.1 VM106R.1 rimb-1 arrd-17 ubc-21 clh-2 rab-3 cho-1 bug-1 unc-10 C03H5.6 cab-1 nep-21 kin-1 snt-1 lgc-46 T12A7.2 snt-3 cah-2 nhr-157
amt-3 unc-17 tax-6 unc-104 nca-2 F54G2.1 nssp-60 dgk-3 nrsn-1 frpr-18 sul-2 trp-1 ckr-1 F19C6.3 eat-4 avr-14 pde-3 syd-1 nanp-1 Y54G2A.26 egl-21 npr-16 dgk-1 dop-1 gbb-2
acy-2 cpna-4 lev-10 dmsr-5 cah-6 unc-103 rgs-6 W05H12.1 ZC581.9 tpa-1 cdka-1 dop-2 flp-1 clip-1 unc-18 madd-4 ckr-2 dop-5 flp-18 ncx-4 exp-2 H10E21.5 pdfr-1 mpz-1 kvs-3
H01G02.3 nep-26 M03C11.1 pitp-1 T28D6.5 tag-180 shl-1 flp-9 R10F2.5 rbf-1 unc-41 gpa-7 arcp-1 ssr-2 twk-2 cpna-5 sue-1 ckk-1 nlp-14 frpr-9 cpx-2 inx-1 dgk-5 jnk-1 marc-5
unc-43 F32B5.7 ubc-17 pde-4 F25E5.16 tbc-16 sipa-1 K09E9.4 rga-6 ccb-1 ilcr-1 daf-37 egl-8 mfsd-6 tyra-3 egl-2 fbxa-152 unc-1 nrx-1 qui-1 F20D6.8 nlp-13 unc-80 arrd-6 gbb-1
lgc-56 gpcp-1 seb-3 unc-9 C26D10.6 F21D12.3 unc-79 twk-17 olrn-1 aex-3 lgc-39 glb-25 cal-4 nlp-8 unc-7 tbc-8 trp-2 rpy-1 nhr-1 trk-1 pghm-1 unc-25 sbt-1 mgl-2 npr-3
gar-1 plc-1 snt-4 nep-11 glr-5 K05F1.6 DH11.5 F20A1.4 unc-77 prhg-1 jip-1 daf-5 glb-24 zig-5 cmk-1 unc-36 glc-3 fmil-1 frm-8 gar-2 npr-7 gpa-3 pde-1 ida-1 drn-1
